GO term: blood coagulation, fibrin clot formation
Species: Sus scrofa
Database: Gene Ontology annotations
Description: A protein activation cascade that contributes to blood coagulation and consists of the cascade of enzymatic reactions initiated by physical damage to the wall of a blood vessel, leading to the formation of a formation of a fibrin clot at the site of the injury. The process also includes numerous positive and negative regulatory events.
Identifier: GO:0072378
Parent terms: is a protein activation cascade; part of blood coagulation
Child terms with annotated genes: blood coagulation, intrinsic pathway (5); blood coagulation, common pathway (1)
Aspect: biological process
Evidence codes: IBA biological aspect of ancestor; IEA electronic annotation

Genes annotated directly (5):
- F13A1 (coagulation factor XIII A chain): involved in, IBA; IEA
- F13B (coagulation factor XIII B chain): involved in, IEA
- FGG (fibrinogen gamma chain): involved in, IBA; IEA
- FN1 (fibronectin 1): involved in, IEA
- THBS1 (thrombospondin 1): involved in, IEA

Further genes annotated to more specific terms (6):
F8, GP5, GP9, APOH, GP1BB, FGA
